# 4-aminobutyrate transaminase complex

Organism: Sus scrofa
Source: Gene Ontology annotations
Aspect: cellular component
Evidence codes: IDA direct assay; IEA electronic annotation

A homodimeric protein complex that possesses 4-aminobutyrate transaminase activity.

Genes annotated directly (1):
- ABAT (4-aminobutyrate aminotransferase): part of, IDA PMID:6470007; IEA

Identifier: GO:0032144
Synonyms: ABAT complex; GABA transaminase complex; GABA-T complex
Parent terms: is a intracellular protein-containing complex; is a transferase complex
